Set: PMC6997050-CAM4-9-1115-s002.docx-0-Table S2 Top 20 Consistently Up-Regulated mRNA In CFPAC-1-GR Compared To CFPAC-1 1
Species: Homo sapiens
Database: Enrichr library Rummagene signatures
Study: PMC6997050
Set type: gene sets mined from supplementary tables of open-access papers
Resource: https://rummagene.com/

Labelled up (19):
- BIRC3 (baculoviral IAP repeat containing 3)
- DMXL2 (Dmx like 2)
- IKZF2 (IKAROS family zinc finger 2)
- ITGB8 (integrin subunit beta 8)
- JMY (junction mediating and regulatory protein, p53 cofactor)
- KLHL24 (kelch like family member 24)
- LRRC8D (leucine rich repeat containing 8 VRAC subunit D)
- LRRCC1 (leucine rich repeat and coiled-coil centrosomal protein 1)
- MUC16 (mucin 16, cell surface associated)
- PGM2L1 (phosphoglucomutase 2 like 1)
- RALGPS2 (Ral GEF with PH domain and SH3 binding motif 2)
- RB1CC1 (RB1 inducible coiled-coil 1)
- RNF19A (ring finger protein 19A, RBR E3 ubiquitin protein ligase)
- RRM1 (ribonucleotide reductase catalytic subunit M1)
- STIM1 (stromal interaction molecule 1)
- TRIM21 (tripartite motif containing 21)
- ZC3H11A (zinc finger CCCH-type containing 11A)
- ZC3H11B (zinc finger CCCH-type containing 11B)
- ZNF711 (ZFX family zinc finger ZNF711)
